Organism: Danio rerio
Source: Gene Ontology annotations
Aspect: biological process
Evidence codes: IBA biological aspect of ancestor

Genes annotated directly (2):
- ctps1a (CTP synthase 1a): involved in, IBA
- umps (uridine monophosphate synthetase): involved in, IBA

Further genes annotated to more specific terms (4):
- cad (carbamoyl-phosphate synthetase 2, aspartate transcarbamylase, and dihydroorotase)
- cmpk1 (cytidine/uridine monophosphate kinase 1)
- cps1 (carbamoyl-phosphate synthase 1, mitochondrial)
- dpyda (dihydropyrimidine dehydrogenase a)

GO term: pyrimidine nucleobase biosynthetic process
The chemical reactions and pathways resulting in the formation of pyrimidine nucleobases, 1,3-diazine, organic nitrogenous bases.
Identifier: GO:0019856
Synonyms: pyrimidine base anabolism; pyrimidine base biosynthesis; pyrimidine base biosynthetic process; pyrimidine base formation; pyrimidine base synthesis
Parent terms: is a pyrimidine nucleobase metabolic process; is a nucleobase biosynthetic process; is a pyrimidine-containing compound biosynthetic process
Child terms with annotated genes: 'de novo' pyrimidine nucleobase biosynthetic process (5)
